# specific language impairment

Organism: Danio rerio
Source: Alliance of Genome Resources disease annotations
Evidence codes: IEA electronic annotation

A language disorder characterized by difficulty in language acquisition despite otherwise normal development and in the absence of any obvious explanatory factors.

Associated genes (2):
- cntnap2a (contactin associated protein 2a): implicated via orthology, IEA based on CNTNAP2 (Hsa)
- cntnap2b (contactin associated protein 2b): implicated via orthology, IEA based on CNTNAP2 (Hsa)

Identifier: DOID:0060244
Synonyms: specific language disorder; specific language disorders
Parent terms: is a Language Development Disorders
